# MP_ABNORMAL_TRIIODOTHYRONINE_LEVEL

Organism: Mus musculus
Source: MSigDB 2026.2.Mm, Mammalian Phenotype Ontology

anomaly in the amount of a thyroid hormone that regulates growth and development, controls some metabolic processes and body temperature, and negatively regulates secretion of thyrotropin by the pituitary gland

Members (34):
- 4931414P19Rik (RIKEN cDNA 4931414P19 gene)
- Agrp (agouti related neuropeptide)
- Arrdc3 (arrestin domain containing 3)
- Ccdc6 (coiled-coil domain containing 6)
- Cpe (carboxypeptidase E)
- Crym (crystallin, mu)
- Dio1 (deiodinase, iodothyronine, type I)
- Dio3 (deiodinase, iodothyronine type III)
- Edn2 (endothelin 2)
- Frk (fyn-related kinase)
- Ghr (growth hormone receptor)
- Gpd2 (glycerol phosphate dehydrogenase 2, mitochondrial)
- Gt(ROSA)26Sor (gene trap ROSA 26, Philippe Soriano)
- Igsf1 (immunoglobulin superfamily, member 1)
- Itprid2 (ITPR interacting domain containing 2)
- Med1 (mediator complex subunit 1)
- Ncoa1 (nuclear receptor coactivator 1)
- Ncor1 (nuclear receptor co-repressor 1)
- Nr1i3 (nuclear receptor subfamily 1, group I, member 3)
- Pax8 (paired box 8)
- Runx2 (runt related transcription factor 2)
- Slc16a2 (solute carrier family 16 (monocarboxylic acid transporters), member 2)
- Slc26a7 (solute carrier family 26, member 7)
- Slc5a5 (solute carrier family 5 (sodium iodide symporter), member 5)
- Slco1c1 (solute carrier organic anion transporter family, member 1c1)
- Smpd3 (sphingomyelin phosphodiesterase 3, neutral)
- Tg (thyroglobulin)
- Thra (thyroid hormone receptor alpha)
- Thrb (thyroid hormone receptor beta)
- Trhr (thyrotropin releasing hormone receptor)
- Tshr (thyroid stimulating hormone receptor)
- Ttr (transthyretin)
- Ucp1 (uncoupling protein 1 (mitochondrial, proton carrier))
- Vipr2 (vasoactive intestinal peptide receptor 2)

Exact source: MP:0005472
